GO term: protein tyrosine phosphatase activity
Species: Escherichia coli K-12
Database: Gene Ontology annotations
Description: Catalysis of the reaction: protein tyrosine phosphate + H2O = protein tyrosine + phosphate.
Identifier: GO:0004725
Parent terms: is a phosphoprotein phosphatase activity
Aspect: molecular function
Evidence codes: IBA biological aspect of ancestor; IDA direct assay; IEA electronic annotation

Genes annotated directly (2):
- etp (phosphotyrosine-protein phosphatase Etp): enables, IDA PMID:12657060; IEA; IBA
- wzb (protein-tyrosine phosphatase): enables, IDA PMID:10348860; IEA; IBA
